# regulation of cellular response to very-low-density lipoprotein particle stimulus

Organism: Macaca mulatta
Source: Gene Ontology annotations
Aspect: biological process
Evidence codes: IEA electronic annotation

Any process that modulates the frequency, rate or extent of cellular response to very-low-density lipoprotein particle stimulus.

Genes annotated directly (1):
- APOE (apolipoprotein E): involved in, IEA

Identifier: GO:1905890
Synonyms: regulation of cellular response to VLDL particle stimulus
Parent terms: is a regulation of response to stimulus; is a regulation of cellular process
Regulates: regulates cellular response to very-low-density lipoprotein particle stimulus
